Organism: Rattus norvegicus
Source: Gene Ontology annotations
Aspect: biological process
Evidence codes: IEA electronic annotation; IMP mutant phenotype; ISO sequence orthology

Genes annotated directly (5):
- Cyp19a1 (cytochrome P450, family 19, subfamily a, polypeptide 1): involved in, ISO
- Il6 (interleukin 6): involved in, ISO
- Mfn2 (mitofusin 2): involved in, IMP PMID:25120590
- Tnf (tumor necrosis factor): involved in, ISO
- Spp1 (secreted phosphoprotein 1): involved in, IEA; ISO

GO term: positive regulation of estradiol secretion
Any process that activates or increases the frequency, rate or extent of estradiol secretion.
Identifier: GO:2000866
Synonyms: positive regulation of oestradiol secretion
Parent terms: is a positive regulation of steroid hormone secretion; is a regulation of estradiol secretion
Regulates: positively regulates estradiol secretion
